BCL11B
Homo sapiens, Harmonizome dataset ChEA Transcription Factor Targets

B-cell CLL/lymphoma 11B (zinc finger protein). This gene encodes a C2H2-type zinc finger protein and is closely related to BCL11A, a gene whose translocation may be associated with B-cell malignancies. Although the specific function of this gene has not been determined, the encoded protein is known to be a transcriptional repressor, and is regulated by the NURD nucleosome remodeling and histone deacetylase complex. Four alternatively spliced transcript variants encoding distinct isoforms have been found for this gene. [provided by RefSeq, Aug 2013] (NCBI Entrez Gene Database, 64919)

Link: http://www.ncbi.nlm.nih.gov/gene/64919
Set type: transcription factor
Association: target gene-transcription factor associations from low-throughput or high-throughput transcription factor functional studies
Measurement: association by data aggregation

Genes (40):
FMN2, ZNF474, SP140, BLTP3B, H4C1, SUN1, CRYBA1, CDH23, LCOR, LDLR, IPMK, RUNDC3B, FHIT, ID3, UBTD1, DDX28, AGBL2, TRPM8, TENM2, SP110, HYAL6P, RLF, CISD1, ADAMTS6, PDE4D,
FOXP1, FAF2, ADAM11, WDR41, SH3RF3, H1-1, TMX4, MSH3, H4C2, PTEN, BCL11B, ADGRV1, CHD6, RAPGEF1, MOCOS
